Organism: Homo sapiens
Source: Harmonizome dataset COSMIC Cell Line Gene CNV Profiles
Set type: cell line
Association: gene-cell line associations by copy number variation of gene across cell lines
Measurement: copy number variation by microarray

Low copy number (1):
- IGHD (immunoglobulin heavy constant delta)

Gene list: MC-CAR
disease: hybridoma fusion partner (Cell Line Ontology, CLO_0007575)
